# fructose biosynthetic process

Organism: Saccharomyces cerevisiae S288C
Source: Gene Ontology annotations
Aspect: biological process
Evidence codes: IBA biological aspect of ancestor

The chemical reactions and pathways resulting in the formation of fructose, the ketohexose arabino-2-hexulose.

Genes annotated directly (3):
- SOR1 (L-iditol 2-dehydrogenase SOR1): involved in, IBA
- XYL2 (D-xylulose reductase XYL2): involved in, IBA
- SOR2 (L-iditol 2-dehydrogenase SOR2): involved in, IBA

Identifier: GO:0046370
Synonyms: fructose anabolism; fructose biosynthesis; fructose formation; fructose synthesis
Parent terms: is a fructose metabolic process; is a hexose biosynthetic process
